# GOMF_CYCLIN_DEPENDENT_PROTEIN_SERINE_THREONINE_KINASE_ACTIVATOR_ACTIVITY

Organism: Homo sapiens
Source: MSigDB 2026.2.Hs, GO molecular function

cyclin-dependent protein serine/threonine kinase activator activity

Members (16):
- CCNT1 (cyclin T1)
- CKS1B (CDC28 protein kinase regulatory subunit 1B)
- CKS2 (CDC28 protein kinase regulatory subunit 2)
- CCNYL2 (cyclin Y like 2 (pseudogene))
- CCND2 (cyclin D2)
- CCNB1 (cyclin B1)
- CCND1 (cyclin D1)
- CCND3 (cyclin D3)
- MNAT1 (MNAT1 component of CDK activating kinase)
- CCNY (cyclin Y)
- CCNYL1B (cyclin Y like 1B)
- CCNYL1 (cyclin Y like 1)
- CDK5R1 (cyclin dependent kinase 5 regulatory subunit 1)
- CCNT2 (cyclin T2)
- CDK5R2 (cyclin dependent kinase 5 regulatory subunit 2)
- CCNK (cyclin K)

Exact source: GO:0061575
